Breast_Desmedt08_10genes_CASP3_Module
Homo sapiens, GeneSigDB

Supplementary Table 1-CASP3 Gene Module; Apoptosis gene module; the module was populated by genes being significantly correlated to CASP3 a well-known apoptosis-related gene  as determined by a cross-validation strategy in a meta-analytical framework 

Tissue: Breast
Study organism: Human
Platform: affy_U133Plus2
Source paper: PMID 18698033, tableS1-CASP31

Genes (10):
- ANAPC10 (anaphase promoting complex subunit 10)
- ARL2 (ARF like GTPase 2)
- CASP3 (caspase 3)
- CHMP2B (charged multivesicular body protein 2B)
- DPF2 (double PHD fingers 2)
- JUP (junction plakoglobin)
- PI4K2A (phosphatidylinositol 4-kinase type 2 alpha)
- SARS1 (seryl-tRNA synthetase 1)
- USP11 (ubiquitin specific peptidase 11)
- ZNF184 (zinc finger protein 184)
